Organism: Drosophila melanogaster
Source: Gene Ontology annotations
Aspect: biological process
Evidence codes: IBA biological aspect of ancestor; IGI genetic interaction; IMP mutant phenotype; ISS sequence or structural similarity

Genes annotated directly (8):
- Cds (CDP-diacylglycerol synthase): involved in, IBA
- Fitm (Fat storage inducing transmembrane protein): involved in, ISS; IBA
- Ldaf1: involved in, IMP PMID:33307187
- Lsd-2 (Lipid storage droplet-2): involved in, IGI with mdy PMID:35132760
- mir-210 (mir-210 stem loop): involved in, IMP PMID:32913227
- Rdh1 (Retinol dehydrogenase 1): involved in, IGI with mdy PMID:35132760
- Seipin (seipin): involved in, IMP PMID:27564575
- SREBP (Sterol regulatory element binding protein): involved in, IGI with mir-210 PMID:32913227

GO term: lipid droplet formation
A process that results in the assembly, arrangement of constituent parts of a lipid droplet.
Identifier: GO:0140042
Synonyms: adiposome formation; lipid body formation; lipid particle formation
Parent terms: is a lipid droplet organization; is a membraneless organelle assembly; part of lipid storage
